# regulation of receptor recycling

Organism: Homo sapiens
Source: Harmonizome dataset GO Biological Process Annotations 2025
Set type: biological process
Association: gene-biological process associations from curated gene annotations
Measurement: association by literature curation

Any process that modulates the frequency, rate, or extent of receptor recycling. (Gene Ontology, GO_0001919)

Genes (18):
- KIF16B (kinesin family member 16B)
- VAMP3 (vesicle associated membrane protein 3)
- NSF (N-ethylmaleimide sensitive factor, vesicle fusing ATPase)
- LAMTOR1 (late endosomal/lysosomal adaptor, MAPK and MTOR activator 1)
- RAMP3 (receptor activity modifying protein 3)
- PCSK9 (proprotein convertase subtilisin/kexin type 9)
- POPDC1 (popeye domain cAMP effector 1)
- TBC1D16 (TBC1 domain family member 16)
- SNCA (synuclein alpha)
- OPTN (optineurin)
- LDLR (low density lipoprotein receptor)
- TRAT1 (T cell receptor associated transmembrane adaptor 1)
- INPP5F (inositol polyphosphate-5-phosphatase F)
- RAB29 (RAB29, member RAS oncogene family)
- ECE1 (endothelin converting enzyme 1)
- AP1AR (adaptor related protein complex 1 associated regulatory protein)
- SCRIB (scribble planar cell polarity protein)
- ANXA2 (annexin A2)

Link: http://amigo.geneontology.org/amigo/term/GO:0001919
